deoxyribonucleoside monophosphate catabolic process
Dictyostelium discoideum, Gene Ontology annotations

The chemical reactions and pathways resulting in the breakdown of a deoxyribonucleoside monophosphate, a compound consisting of a nucleobase linked to a deoxyribose sugar esterified with phosphate on the sugar.

Identifier: GO:0009159
Synonyms: deoxyribonucleoside monophosphate breakdown; deoxyribonucleoside monophosphate catabolism; deoxyribonucleoside monophosphate degradation
Parent terms: is a nucleoside monophosphate catabolic process
Aspect: biological process
Evidence codes: IEA electronic annotation

Genes annotated directly (1):
- hddc2 (HD domain-containing protein 2): involved in, IEA
